Hericium erinaceus: curated Gene Ontology annotations
Source: UniProt-GOA
Evidence codes: ISS sequence or structural similarity

(2E,6E)-farnesyl diphosphate synthase activity (molecular function, GO:0004337)
- eriE (Geranylgeranyl pyrophosphate synthase AN1592): enables, ISS

dimethylallyltranstransferase activity (molecular function, GO:0004161)
- eriE: enables, ISS

geranylgeranyl diphosphate synthase activity (molecular function, GO:0004311)
- eriE: enables, ISS
